# poly(A) binding

Organism: Gallus gallus
Source: Gene Ontology annotations
Aspect: molecular function
Evidence codes: IBA biological aspect of ancestor; IEA electronic annotation; ISS sequence or structural similarity

Binding to a sequence of adenylyl residues in an RNA molecule, such as the poly(A) tail, a sequence of adenylyl residues at the 3' end of eukaryotic mRNA.

Genes annotated directly (5):
- DDX1 (DEAD-box helicase 1): enables, IEA; ISS
- KHDRBS1 (KH RNA binding domain containing, signal transduction associated 1): enables, IBA; IEA
- PABPC4 (poly(A) binding protein cytoplasmic 4): enables, IBA; IEA
- RBMS3 (RNA binding motif single stranded interacting protein 3): enables, IBA; IEA
- ZC3H14 (zinc finger CCCH-type containing 14): enables, IEA; IBA; ISS

Genes annotated directly: enables, IBA (6):
- PABPN1L (poly(A) binding protein nuclear 1 like, cytoplasmic)
- RBMS2 (RNA binding motif single stranded interacting protein 2)
- PABPC1L (poly(A) binding protein cytoplasmic 1 like)
- PABPC1 (poly(A) binding protein cytoplasmic 1)
- PAN3 (poly(A) specific ribonuclease subunit PAN3)
- RBMS1 (RNA binding motif single stranded interacting protein 1)

Genes annotated directly: enables, IEA (4):
- PPIE (peptidylprolyl isomerase E)
- FMR1 (Fragile X messenger ribonucleoprotein 1)
- HNRNPU (heterogeneous nuclear ribonucleoprotein U)
- ELAVL4 (ELAV like RNA binding protein 4)

Identifier: GO:0008143
Synonyms: poly(A) binding, within an RNA molecule; poly(rA) binding; poly-A binding; polyadenylate binding
Parent terms: is a poly-purine tract binding
